histone deacetylase activity
Dictyostelium discoideum, Gene Ontology annotations

Removal of an acetyl group from a lysine residue in a histone.

Identifier: GO:0004407
Synonyms: histone deacetylase activity (NAD-independent)
Parent terms: is a protein lysine deacetylase activity; is a histone modifying activity
Child terms with annotated genes: histone deacetylase activity, NAD-dependent (4); histone H3K deacetylase activity (1); histone H4K deacetylase activity (1); histone deacetylase activity, hydrolytic mechanism (4)
Aspect: molecular function
Evidence codes: IBA biological aspect of ancestor; IDA direct assay; IEA electronic annotation

Genes annotated directly (4):
- DDB_G0268024 (histone deacetylase family protein): enables, IEA; IBA
- DDB_G0279267 (histone deacetylase family protein): enables, IBA
- DDB_G0270338 (histone deacetylase family protein): enables, IDA PMID:19576222; IEA; IBA
- DDB_G0280195 (FYVE-type zinc finger-containing protein): enables, IBA

Further genes annotated to more specific terms (4):
- sir2A (NAD(+)-dependent deacetylase, silent information regulator protein family protein)
- sir2C (NAD(+)-dependent deacetylase, silent information regulator protein family protein)
- sir2D (NAD(+)-dependent deacetylase, silent information regulator protein family protein)
- sir2E (NAD(+)-dependent deacetylase, silent information regulator protein family protein)
